Organism: Sus scrofa
Source: Gene Ontology annotations
Aspect: molecular function
Evidence codes: IEA electronic annotation

Genes annotated directly (1):
- KAT5 (lysine acetyltransferase 5): enables, IEA

GO term: peptide 2-hydroxyisobutyryltransferase activity
Catalysis of the reaction: 2-hydroxyisobutyryl-CoA + lysine in peptide = CoA + N-2-hydroxyisobutyryl-lysine-peptide.
Identifier: GO:0106226
Parent terms: is a acyltransferase activity, transferring groups other than amino-acyl groups
